GO term: axon ensheathment
Species: Homo sapiens
Database: Gene Ontology annotations
Description: Any process in which the axon of a neuron is insulated, and that insulation maintained, thereby preventing dispersion of the electrical signal.
Identifier: GO:0008366
Synonyms: cellular axon ensheathment
Parent terms: is a ensheathment of neurons
Child terms with annotated genes: axon ensheathment in central nervous system (19); peripheral nervous system axon ensheathment (18); myelination (88)
Aspect: biological process
Evidence codes: ISS sequence or structural similarity; NAS non-traceable author statement; TAS traceable author statement

Genes annotated directly (5):
- MBP (myelin basic protein): involved in, TAS PMID:2434243
- PPARD (peroxisome proliferator activated receptor delta): involved in, ISS
- PRX (periaxin): involved in, NAS PMID:11133365
- PLP1 (proteolipid protein 1): involved in, TAS PMID:2479017
- POU3F1 (POU class 3 homeobox 1): involved in, TAS PMID:8662541

Further genes annotated to more specific terms (85):
- DHH (desert hedgehog signaling molecule)
- TGFB1 (transforming growth factor beta 1)
- MAG (myelin associated glycoprotein)
- SELENOI (selenoprotein I)
- GPM6B (glycoprotein M6B)
- TENM4 (teneurin transmembrane protein 4)
- PARD3 (par-3 family cell polarity regulator)
- B4GALT6 (beta-1,4-galactosyltransferase 6)
- SKI (SKI proto-oncogene)
- NCMAP (non-compact myelin associated protein)
- ARHGEF10 (Rho guanine nucleotide exchange factor 10)
- ZNF24 (zinc finger protein 24)
- PTEN (phosphatase and tensin homolog)
- MARVELD1 (MARVEL domain containing 1)
- MAPK3 (mitogen-activated protein kinase 3)
- KLK6 (kallikrein related peptidase 6)
- CNTNAP1 (contactin associated protein 1)
- SOD1 (superoxide dismutase 1)
- ERBB3 (erb-b2 receptor tyrosine kinase 3)
- ACER3 (alkaline ceramidase 3)
- ACSBG1 (acyl-CoA synthetase bubblegum family member 1)
- CD9 (CD9 molecule)
- HRAS (HRas proto-oncogene, GTPase)
- MIOS (meiosis regulator for oocyte development)
- ABCD1 (ATP binding cassette subfamily D member 1)
- UGT8 (UDP glycosyltransferase 8)
- TPPP (tubulin polymerization promoting protein)
- CLDN5 (claudin 5)
- CLU (clusterin)
- MIR26A1 (microRNA 26a-1)
- PMP22 (peripheral myelin protein 22)
- DEGS1 (delta 4-desaturase, sphingolipid 1)
- PLLP (plasmolipin)
- HES5 (hes family bHLH transcription factor 5)
- NDRG1 (N-myc downstream regulated 1)
- OLIG2 (oligodendrocyte transcription factor 2)
- GPC1 (glypican 1)
- EPB41L3 (erythrocyte membrane protein band 4.1 like 3)
- NF1 (neurofibromin 1)
- B4GALT5 (beta-1,4-galactosyltransferase 5)
- MAL2 (mal, T cell differentiation protein 2)
- MYOC (myocilin)
- DICER1 (dicer 1, ribonuclease III)
- LPAR1 (lysophosphatidic acid receptor 1)
- AMIGO1 (adhesion molecule with Ig like domain 1)
- CADM4 (cell adhesion molecule 4)
- LGI4 (leucine rich repeat LGI family member 4)
- MAP2K1 (mitogen-activated protein kinase kinase 1)
- MYRF (myelin regulatory factor)
- SBF2 (SET binding factor 2)
- RAF1 (Raf-1 proto-oncogene, serine/threonine kinase)
- SOS1 (SOS Ras/Rac guanine nucleotide exchange factor 1)
- MALL (mal, T cell differentiation protein like)
- SLC8A3 (solute carrier family 8 member A3)
- PLEC (plectin)
- ADGRG6 (adhesion G protein-coupled receptor G6)
- GRB2 (growth factor receptor bound protein 2)
- SOX10 (SRY-box transcription factor 10)
- FA2H (fatty acid 2-hydroxylase)
- EIF2B5 (eukaryotic translation initiation factor 2B subunit epsilon)
- DAG1 (dystroglycan 1)
- SIRT2 (sirtuin 2)
- NFASC (neurofascin)
- SCN8A (sodium voltage-gated channel alpha subunit 8)
- HYCC1 (hyccin PI4KA lipid kinase complex subunit 1)
- CFH (complement factor H)
- ANK2 (ankyrin 2)
- CNTN1 (contactin 1)
- PI4KA (phosphatidylinositol 4-kinase alpha)
- ABCA2 (ATP binding cassette subfamily A member 2)
- BCAS1 (brain enriched myelin associated protein 1)
- MAPK1 (mitogen-activated protein kinase 1)
- GAL3ST1 (galactose-3-O-sulfotransferase 1)
- TNFRSF21 (TNF receptor superfamily member 21)
- EIF2B2 (eukaryotic translation initiation factor 2B subunit beta)
- PALS1 (protein associated with LIN7 1, MAGUK p55 family member)
- MPZ (myelin protein zero)
- CMTM8 (CKLF like MARVEL transmembrane domain containing 8)
- MAL (mal, T cell differentiation protein (MAL blood group))
- ABCD2 (ATP binding cassette subfamily D member 2)
- CXCR4 (C-X-C motif chemokine receptor 4)
- CNP (2',3'-cyclic nucleotide 3' phosphodiesterase)
- EIF2B4 (eukaryotic translation initiation factor 2B subunit delta)
- TMEM163 (transmembrane protein 163)
- SCN2A (sodium voltage-gated channel alpha subunit 2)
